Gene list: gcnt1
Species: Homo sapiens
Database: Harmonizome dataset GeneRIF Biological Term Annotations
Description: glucosaminyl (N-acetyl) transferase 1, core 2. This gene is a member of the beta-1,6-N-acetylglucosaminyltransferase gene family. It is essential to the formation of Gal beta 1-3(GlcNAc beta 1-6)GalNAc structures and the core 2 O-glycan branch. The gene coding this enzyme was originally mapped to 9q21, but was later localized to 9q13. Multiple alternatively spliced variants, encoding the same protein, have been identified. [provided by RefSeq, Jul 2008] (NCBI Entrez Gene Database, 2650)
Set type: biological term
Association: gene-biological term associations from literature-supported statements describing functions of genes
Measurement: association by literature curation

Genes (4):
ACP3 GCNT1 KLK3 MUC1
